Disease: retinitis pigmentosa 42
Species: Xenopus tropicalis
Database: Alliance of Genome Resources disease annotations
Description: A retinitis pigmentosa that has material basis in mutation in the KLHL7 gene on chromosome 7p15.3.
Identifier: DOID:0110386
Synonyms: RP42
Parent terms: is a autosomal dominant disease; is a retinitis pigmentosa
Evidence codes: IEA electronic annotation

Associated genes (1):
- klhl7 (kelch like family member 7): implicated via orthology, IEA based on KLHL7 (Hsa)
